Disease: intellectual developmental disorder, X-linked, syndromic, Claes-Jensen type
Species: Homo sapiens
Database: GenCC gene-disease validity submissions
Identifier: MONDO:0010355

Genes (1):
- KDM5C (lysine demethylase 5C): definitive (x-linked, Ambry Genetics); strong (x-linked, Labcorp Genetics (formerly Invitae)) PMID:15586325 PMID:18697827; supportive (x-linked, Orphanet) PMID:15586325; definitive (x-linked, G2P) PMID:15586325 PMID:16538222; 1 more
